Organism: Homo sapiens
Source: DisGeNET, all sources
Class: Pathologic Function

Score 0.3 or more (4):
ACADM, AMPD1, CYP2C8, INS

Score 0.1 to 0.3 (31):
ALAS1 HMOX1 HAVCR1 CPT2 RYR1 ACADVL AHCY ATP5F1D BCS1L CACNA1S SLC25A20 CLCNKB GABRA3 HADHA HADHB LDHA PFKM PGAM2 PGK1 POLG RYR2 SCN4A SLC12A3 TSFM DBNL
STRN4 TRAPPC2L FKRP TANGO2 ANO5 KCNJ18

Score below 0.1, mostly text-mined (1):
- CKM (creatine kinase, M-type)

Disease: Rhabdomyolysis
UMLS: C0035410
